Coenzyme A biosynthesis
Homo sapiens, miEAA, miRPathDB Reactome mature

microRNAs (1):
hsa-miR-4795-3p
